# Gastroenteritis

Organism: Homo sapiens
Source: Harmonizome dataset HuGE Navigator Gene-Phenotype Associations
Set type: phenotype
Association: gene-phenotype associations by automated GWAS curation
Measurement: genetic association by text-mining

A gastrointestinal system infectious disease that involves inflammation of the lining of the stomach and small and large intestines, which is caused by viruses, bacteria, or parasites. Chemicals and drugs also cause gastroenteritis. The symptoms include diarrhea, loss of appetite, nausea, vomiting, cramps, and discomfort in the abdomen. (Human Disease Ontology, DOID_2326)

Genes (17):
- ABCC2 (ATP binding cassette subfamily C member 2)
- ABO (ABO, alpha 1-3-N-acetylgalactosaminyltransferase and alpha 1-3-galactosyltransferase)
- CXCL8 (C-X-C motif chemokine ligand 8)
- FUT2 (fucosyltransferase 2 (H blood group))
- HLA-DQA1 (major histocompatibility complex, class II, DQ alpha 1)
- HLA-DQB1 (major histocompatibility complex, class II, DQ beta 1)
- IFNG (interferon gamma)
- IL10 (interleukin 10)
- IL18 (interleukin 18)
- IL1B (interleukin 1 beta)
- IL1RN (interleukin 1 receptor antagonist)
- IL6 (interleukin 6)
- IMPDH1 (inosine monophosphate dehydrogenase 1)
- IMPDH2 (inosine monophosphate dehydrogenase 2)
- PRRT2 (proline rich transmembrane protein 2)
- TNF (tumor necrosis factor)
- TNFRSF11B (TNF receptor superfamily member 11b)
